# Monoamine oxidase A deficiency

Organism: Homo sapiens
Source: Enrichr library Rare Diseases GeneRIF ARCHS4 Predictions
Set type: genes associated with a disease
Resource: https://www.ncbi.nlm.nih.gov/gene/about-generif

Genes (200):
A1CF, AADAC, ABCB4, ABCG8, ACO2, ACOT12, ACOX2, ACSM2A, ACSM2B, ACSM5, ACSS3, ACY1, ADH1A, ADH1C, ADH6, AFM, AGT, AGXT, AGXT2, AKR1C4, AKR7A3, ALDH1L1, ALDH4A1, ALDOB, AMBP,
ANG, ANGPTL3, AOX1, APOA5, APOB, APOC1, APOC3, APOC4-APOC2, APOH, ASGR2, BAAT, BHMT, BHMT2, C1orf115, C2, C2orf72, C3, C4A, C4BPA, C5, C6, C8A, C8B, CDHR2, CES1,
CES2, CFB, CFI, CLRN3, COBL, CPB2, CREB3L3, CYP2A6, CYP2C18, CYP2C8, CYP2C9, CYP2E1, CYP2J2, CYP3A4, CYP4A11, CYP4F12, CYP4F2, CYP8B1, DPYS, EHHADH, ENTPD5, EPB41L4B, EPHX1, EPHX2, F11,
F13B, F2, F5, F9, FABP1, FGA, FGB, FGG, FGL1, FMO5, FTCD, G6PC1, GATM, GBA3, GC, GJB1, GLDC, GLUD1, GLYAT, GLYATL1, GLYCTK, GSTA1, GYS2, HABP2, HAO1,
HAO2, HGD, HNF4A, HP, HPD, HPN, HPR, HPX, HRG, HSD17B4, HSD17B6, HYAL1, INHBC, ITIH1, ITIH2, ITIH3, ITIH4, KHK, KLKB1, KNG1, LDHD, MAT1A, MBL2, MLEC, MLXIPL,
MOGAT2, MST1, MTARC2, MTND4P20, MTTP, NAT2, NR1H4, NR1I2, OGDHL, ORM1, ORM2, OTC, PAH, PC, PCK1, PCK2, PCSK6, PCYT2, PDXDC1, PIPOX, PLA2G12B, PLG, PON1, PRAP1, PROC,
PRODH2, PROS1, RAB17, RBP4, RBP5, RGN, RNF128, RP11-407N17.3, RP11-903H12.5, RP4-608O15.3, SAA4, SCP2, SEC16B, SELENOP, SEMA4G, SERPINA1, SERPINA4, SERPINA5, SERPINA7, SERPINC1, SERPIND1, SERPINF2, SHMT1, SLC22A1, SLC22A7,
SLC23A1, SLC27A2, SLC28A1, SLC2A2, SLC38A3, SLC39A14, SLC39A5, SLC5A9, SLCO1B1, TDO2, TF, TMEM37, TMPRSS6, TMT1A, TUBA3D, UGT1A3, UGT1A4, UGT1A9, UGT2A3, UGT2B10, UGT2B15, UGT2B4, UGT2B7, VIL1, VTN
